Organism: Homo sapiens
Source: DIANA-TarBase v9

Targets supported by HITS-CLIP (612):
PABPC1, CBX1, UBR5, MTR, RBFOX2, SGTB, GLYR1, ZFAND6, CCDC34, LRBA, GAMT, ZNF451, ATXN2, ING1, SGIP1, STX7, PRKCSH, SFRP1, RPRD1B, SEL1L3, NCKIPSD, NPTN, PREX2, PJA2, G3BP1,
PHF24, RAB6D, N4BP2L2, GUCY1A2, SUZ12, ZMAT2, SETD5, HECTD4, GPM6A, PCSK2, CPNE3, UBXN6, STARD4, LAMA1, PELI2, SOX5, SPSB1, SMURF2, RAP2C, C2CD5, PBRM1, TMEM87A, NNT, RPN1, IGF2BP3,
KCTD9, HSPA12A, ERI3, MARCKS, CDH11, KCNA3, GJC1, NOLC1, ADPGK, PRKDC, USP7, RPH3A, GLRB, USP9X, RASA1, VPS13C, TRIO, AFDN, WDR48, CH25H, ZNF431, FILIP1L, CSGALNACT1, ENSG00000287694, AFF2,
ATP1A2, TASOR, CHD4, NFAT5, GANAB, ZBTB38, SLF2, TMTC2, KIAA1549L, PI4KA, RABGAP1L, EIF3A, HYCC2, KIAA0408, B3GAT2, WNK3, LRRC7, AQR, DCLK1, PCDHGA1, POU2F1, RPGR, PSMG2, ZFC3H1, ITFG1,
PRRC2C, PDHA1, GPRASP2, PRORP, GFPT2, RCAN2, C2CD3, MED6, BICD2, ZNF382, MARCKSL1, KLF11, DLGAP1, PLCL1, RHOBTB1, HEPACAM, SLC4A10, RHOBTB3, DCUN1D5, EDNRB, CDYL2, TAF3, NUP205, NLK, ADGRF5,
HUWE1, ZNF326, NRXN3, PDIK1L, RAN, MLLT3, PKN2, SCG3, RNF141, SLC7A14, FKBP1B, EIF4E3, RAD23B, ZC3H6, SMAD3, PHOSPHO2, PDE7A, DLX5, NRXN1, NCOA7, EVI5, ASNS, LTA4H, HS6ST3, UTRN,
BRAF, CREBRF, ZDHHC9, FUBP1, ASCC3, CYRIB, KIAA1217, MAGI1, MGAT4A, TANGO6, EMC4, BCL9, CCNA2, UCHL5, UBXN7, CLIP4, FMN2, UTP6, MON1B, RANBP9, KIF2A, PPFIA1, FNBP1, FMN1, TBC1D15,
TAF8, DMXL1, MAP3K2, GABRB2, SMCO4, CTNND1, BLZF1, ATAD2, ARAF, B2M, PPM1A, PRXL2A, ABI2, XIAP, CANX, SLIT1, IL1RAPL1, UNC5D, SYNJ1, CDH2, MRPS9, SIK3, GALNT10, TOP2B, PLEKHG5,
ANAPC7, STK39, PCNX1, NPEPPS, CYP4X1, CAMSAP2, CNTN1, ARV1, COPG1, DCN, AACS, ZNF737, UFM1, PPME1, ARHGAP35, QSER1, APEX2, GPM6B, DCAF5, MAFB, MORC3, EPC2, LRRC59, PPM1E, CTNNAL1,
INO80D, PICALM, CLINT1, DOP1B, PCDH11Y, LTAP1, RUNDC1, KIF13A, CEP290, DDX46, HIPK3, TOM1L2, QTMAN, SNX18, LIG4, GABRB3, XPO1, SLC5A6, CBX5, SLAIN2, TENM4, ZC3H7A, SBF2, VPS35, ASIC1,
SCN8A, CNTN5, PEX1, MAP2K1, SLC45A1, MACIR, GRIN2B, RAPGEF5, ASAP1, ITPR2, CUL5, SNCAIP, TESK1, ST8SIA2, GFPT1, MPZL1, KRAS, HP1BP3, GFM1, OSCP1, DHX32, NPHP3, HECW2, ACAP2, TMOD2,
GNG11, PTCD3, TNFRSF21, ATP8A1, GOLPH3L, EFNA5, NOL4, CBR1, ATP2B1, NOC4L, PCM1, MLIP, ENSG00000255330, MANBAL, NAP1L5, WDR7, TANC2, FBXO46, BAZ2A, LPGAT1, FEM1C, MFSD2B, CAPRIN1, RASGRF2, RELN,
ANKRD13C, PEX5L, OSBPL8, SLC4A7, ZNF609, FOXG1, TBC1D12, CNOT7, NSMF, CDH6, TYRO3, MBNL1, STXBP5L, NLRC5, OSBPL1A, CYBB, PCSK1, ORC4, PEX11B, SLIT2, LAMB1, EIF4H, TDP2, CREB3L2, CNOT6L,
STT3A, HEMK2, NCAM2, ENSG00000284431, ARFGEF1, CEP170, ME2, FLOT1, SLC24A2, ZHX1, ZMYND11, ARHGEF3, DNAJC8, RAP2A, INO80, SMARCA2, RABEP1, PREPL, ENSG00000285238, MTURN, DNAJA2, CELF3, SESTD1, SLC26A2, ABCB10,
CDKL2, SLC26A11, MCHR2, SLC9A7, KRABD2, MTCL2, FARSB, STXBP1, PALM2AKAP2, CDK5RAP2, KPNA4, TNS3, RAB1A, AUP1, PSMD1, ESYT2, HIF1A, CHD9, NDUFV2, BCKDK, DHX9, CPD, WWP1, NYAP2, BFAR,
ANKRD42, SLC16A1, ARNT2, MAP2, RAB2A, SPIRE1, SAFB2, PNRC1, CCDC88A, UBE2L3, ADSL, UHRF2, ASXL3, ARL6IP1, TCF12, DDX5, LPAR1, SPAST, NRG3, NHS, HMGN4, ERLIN1, ARMCX1, TIAM2, PCGF5,
FMNL2, EPHA7, TPP1, DUS1L, CREBL2, SASH1, TRAPPC9, LCOR, CHD7, FRYL, TMEM138, PUM2, STRAP, EDEM3, USP22, SACM1L, GAD1, LDB2, PLS3, PELI1, WRNIP1, KCNH7, ATP13A4, ARFGEF3, RHOT1,
WNK1, ERP44, FMC1-LUC7L2, BBC3, ATP1B1, SCARB2, SERPINF1, ENSG00000290263, TMX2-CTNND1, ETNPPL, TGM2, DPYSL5, TMED10, SCN1A, NBEA, RPRD2, PRKAA1, HLF, RYBP, NCAM1, CCNL1, KLF10, ELOVL4, CDC42SE2, TAOK1,
SAP130, ERC1, LEPROTL1, NKIRAS1, NUMBL, AHCTF1, HSP90AA1, LGALS8, MYCBP2, CKAP5, AUTS2, NT5DC2, NARS1, A2M, HTT, RPE, SNCA, SLC17A5, CRB2, RETREG1, RYR3, LMTK2, CD8A, CD44, HAPSTR1,
GRM5, ARHGAP32, PEDS1-UBE2V1, CTNND2, SLC7A1, CPT1A, PNPT1, DIP2B, KALRN, P2RY14, UQCRC2, HAUS3, OSBPL9, DNAJC30, MID2, TAB3, WDR59, HELZ2, MTBP, FAF1, HSPA13, SLITRK1, LRPPRC, BRD10, ANKRD12,
ASH1L, CSTF3, ENSG00000258790, RAB10, PCDH9, USP33, ADAM23, PRDM16, PALLD, PWWP2A, FOXP4, USP9Y, GATAD2B, RBM22, KLHL18, PDE8B, BLTP2, DDAH1, GPR6, RALGAPA1, NELL2, PRKG1, PRDX6, GNAZ, USP31,
DMAP1, CBX6, USP54, ITGA6, MYLIP, ATN1, CYFIP2, KYAT1, CAMKK2, OTUD1, NUCB2, CRIM1, CLOCK, TENM2, DYM, ATP1A1, RAB7A, PEG10, SIN3A, PTOV1, HERC3, RBM33, SERPINI1, ENSG00000213204, MAP4,
TMEM50B, SHANK2, CNTNAP4, GNAQ, CSDE1, SERPINE1, AKAP6, COL4A5, PPM1L, ATM, KPNA5, CCDC6, GRIN2A, DOP1A, ABCA5, SNX27, NFE2L1, HERC1, TSLIG3A, MAPK7, OSGIN2, PAPSS1, MORC2, NPHP3-ACAD11, SPEN,
CPSF6, ATE1, ZFTA, TMOD3, PTPN4, GET3, CDAN1, ENSG00000283321, ZNF337, FOCAD, CLIC4, KPNB1, COL4A1, AGPAT4, SRGAP2, ABHD13, RASGRF1, ASAP2, PDZD8, DNAJB9, TNR, SMARCC1, MADD, LGI2, STIP1,
SH3BGRL2, WDFY3, ATP9A, TAPT1, OLFM3, DNM1, KARS1, ENSG00000263809, ZFHX3, TEX2, CDK13, KLF9

Targets supported by HITS-CLIP, Microarrays (1):
TLCD3A

Targets supported by HITS-CLIP, PAR-CLIP (19):
- UBE2H (ubiquitin conjugating enzyme E2 H)
- MDN1 (midasin AAA ATPase 1)
- NKRF (NFKB repressing factor)
- ZNF462 (zinc finger protein 462)
- CREB1 (cAMP responsive element binding protein 1)
- SENP6 (SUMO specific peptidase 6)
- TBL1XR1 (TBL1X/Y related 1)
- PURA (purine rich element binding protein A)
- RAB21 (RAB21, member RAS oncogene family)
- MAP1B (microtubule associated protein 1B)
- ATF2 (activating transcription factor 2)
- ETF1 (eukaryotic translation termination factor 1)
- OGA (O-GlcNAcase)
- ADNP2 (ADNP homeobox 2)
- RC3H2 (ring finger and CCCH-type domains 2)
- SLC30A7 (solute carrier family 30 member 7)
- TAF2 (TATA-box binding protein associated factor 2)
- NUFIP2 (nuclear FMR1 interacting protein 2)
- IGF1R (insulin like growth factor 1 receptor)

Targets supported by Luciferase Reporter Assay (1):
- POMC (proopiomelanocortin)

Targets supported by Microarrays (8):
SLC35D3, BPNT2, CANT1, POLR1D, RGS4, SDHD, CTSC, PXDN

Targets supported by PAR-CLIP (96):
ITGB5, C11orf58, TNRC6B, CAMSAP1, AR, MED13, PRRC2B, RCOR1, UTP4, NIPBL, MASTL, SPAG4, RIMS3, NEDD4L, GGNBP2, CREBBP, SAP18, HDLBP, IPO5, DYNC1I2, BCLAF1, VIRMA, OSER1, AKAP7, OGDH,
NOC3L, GTF3C2, PHAX, DDX21, ACTL6A, LMNB1, GSTP1, CDC27, H4C2, MSMO1, TRIM71, SLC39A14, NCOR1, ZNF254, CALU, TNS1, SP3, ELOVL6, PPP4R3A, FBXO28, AGO2, ABCF2, TM9SF3, FAT1, PRPF18,
VGLL4, ARID1B, MARK1, STMN1, FBXW2, ECPAS, NAB2, PTCH2, EGR1, CCN6, EEF1G, REV1, GID8, BCL11A, SFRP2, UGP2, AKAP11, ZSCAN12, HNRNPA2B1, SF1, ST3GAL2, SLC29A1, VASH2, JADE1, CIC,
UBE2G1, KLHL15, KLHL3, SECISBP2L, PSMB2, JMY, CAP1, ARL6IP6, FIGN, SNX10, GOT1, PPP6R3, SSB, H2BC8, CORO1C, SUGT1, SIX4, HNRNPAB, CNOT6, CCN2, LRP12

microRNA: hsa-miR-488-3p
